Organism: Homo sapiens
Source: Rat Genome Database disease ontology annotations
Evidence codes: IAGP association of genotype and phenotype

Genes annotated directly (1):
- KCNJ5 (potassium inwardly rectifying channel subfamily J member 5): IAGP from ClinVar; IAGP from OMIM; IAGP from ClinVar PMID:20560207; 2 more

Disease: long QT syndrome 13
A long QT syndrome that has material basis in dominant inheritance of mutation in the KCNJ5 gene on chromosome 11q24.3.
Identifier: DOID:0110654
Synonyms: LQT13
Parent terms: is a autosomal dominant disease; is a long QT syndrome
